Relations of Homo sapiens CDK13 in MSigDB transcription factor motif sets, through Pathway Commons

CDK13 has its expression controlled by ATF3; ELK1; ESR1; ESRRA; GABPA; GABPB2; NR1H4.